microRNA set: negative regulation of protein localization to centrosome (GO:1904780)
Species: Mus musculus
Database: miEAA, GO Annotations indirect mature

microRNAs (24):
- mmu-miR-1192
- mmu-miR-1199-5p
- mmu-miR-129-5p
- mmu-miR-155-5p
- mmu-miR-1900
- mmu-miR-205-5p
- mmu-miR-297a-5p
- mmu-miR-297b-5p
- mmu-miR-297c-5p
- mmu-miR-329-3p
- mmu-miR-344-3p
- mmu-miR-362-3p
- mmu-miR-450b-5p
- mmu-miR-466f-3p
- mmu-miR-466m-3p
- mmu-miR-466o-3p
- mmu-miR-466q
- mmu-miR-467f
- mmu-miR-495-3p
- mmu-miR-5123
- mmu-miR-669c-3p
- mmu-miR-669f-3p
- mmu-miR-686
- mmu-miR-709
